Organism: Mus musculus (genes given as human orthologs)
Source: Harmonizome dataset MGI Mouse Phenotype Associations 2023
Set type: phenotype
Association: gene-phenotype associations from phenotyping studies of knockout mice
Measurement: association by various assays depending on phenotype

Genes (22):
- BCL2L11 (BCL2 like 11)
- CD247 (CD247 molecule)
- CD5 (CD5 molecule)
- CTSV (cathepsin V)
- FGL2 (fibrinogen like 2)
- HBS1L (HBS1 like translational GTPase)
- IKBKB (inhibitor of nuclear factor kappa B kinase subunit beta)
- IL2 (interleukin 2)
- IL36G (interleukin 36 gamma)
- IL36R (interleukin 36 receptor)
- LRBA (LPS responsive beige-like anchor protein)
- LRRC8A (leucine rich repeat containing 8 VRAC subunit A)
- MIR146A (microRNA 146a)
- PDCD1 (programmed cell death 1)
- PI16 (peptidase inhibitor 16)
- PTGDR (prostaglandin D2 receptor)
- PTPN22 (protein tyrosine phosphatase non-receptor type 22)
- SETD5 (SET domain containing 5)
- SYTL1 (synaptotagmin like 1)
- TGFB1 (transforming growth factor beta 1)
- TREX1 (three prime repair exonuclease 1)
- TXNIP (thioredoxin interacting protein)

Gene set: increased regulatory T cell number
greater number of the specialized subpopulation of T cells that act to suppress activation of the immune system and thus maintain immune system homeostasis and prevent pathological self-reactivity (Mammalian Phenotype Ontology, MP_0004973)
